# intracellular sodium ion homeostasis

Organism: Schizosaccharomyces pombe
Source: Gene Ontology annotations
Aspect: biological process
Evidence codes: IMP mutant phenotype

A homeostatic process involved in the maintenance of a steady state level of sodium ions within a cell.

Genes annotated directly (1):
- nhe1 (plasma membrane/prospore membrane sodium ion/proton antiporter Nhe1/Sod2): involved in, IMP PMID:19171118

Identifier: GO:0006883
Synonyms: cellular sodium ion homeostasis
Parent terms: is a intracellular monoatomic cation homeostasis; is a sodium ion homeostasis
